Organism: Rattus norvegicus
Source: miEAA, GO Annotations indirect mature

microRNAs (6):
- rno-miR-34a-5p
- rno-miR-93-5p
- rno-miR-200a-3p
- rno-miR-9a-5p
- rno-miR-138-5p
- rno-miR-140-5p

microRNA set: behavioral response to starvation (GO:0042595)
